regulation of ossification
Danio rerio, Gene Ontology annotations

Any process that modulates the frequency, rate or extent of ossification, the formation of bone or of a bony substance or the conversion of fibrous tissue or of cartilage into bone or a bony substance.

Identifier: GO:0030278
Synonyms: regulation of bone biosynthesis; regulation of bone formation
Parent terms: is a regulation of multicellular organismal process
Regulates: regulates ossification
Child terms with annotated genes: negative regulation of ossification (4); regulation of bone mineralization (18); positive regulation of ossification (3)
Aspect: biological process
Evidence codes: IMP mutant phenotype

Genes annotated directly (4):
- best1 (bestrophin 1): acts upstream of or within, IMP PMID:38317543
- tgfb3 (transforming growth factor, beta 3): acts upstream of or within, IMP PMID:20406684
- cyp26b1 (cytochrome P450 family 26 subfamily B member 1): acts upstream of or within, IMP PMID:18927155; IMP PMID:18927157
- gba1 (glucosylceramidase beta 1): acts upstream of or within, IMP PMID:25326392

Further genes annotated to more specific terms (19):
abcc6a, adgrg6, ahsga, ankhb, atraid, bmp2k, clec11a, fap, fndc1, foxc1a, galnt2, hmox1a, lrp5, ncoa3, ptch2, pth4, rflnb, tmem53, wnt16
